GO term: ubiquitin-dependent protein catabolic process
Species: Gallus gallus
Database: Gene Ontology annotations
Description: The chemical reactions and pathways resulting in the breakdown of a protein or peptide by hydrolysis of its peptide bonds, initiated by the covalent attachment of a ubiquitin group, or multiple ubiquitin groups, to the protein.
Identifier: GO:0006511
Synonyms: ubiquitin-dependent protein breakdown; ubiquitin-dependent protein catabolism; ubiquitin-dependent protein degradation; ubiquitin-dependent proteolysis
Parent terms: is a modification-dependent protein catabolic process
Child terms with annotated genes: proteasome-mediated ubiquitin-dependent protein catabolic process (234); ubiquitin-dependent protein catabolic process via the multivesicular body sorting pathway (21); protein deubiquitination involved in ubiquitin-dependent protein catabolic process (4)
Aspect: biological process
Evidence codes: IBA biological aspect of ancestor; IEA electronic annotation; ISS sequence or structural similarity

Genes annotated directly (5):
- DTL (denticleless E3 ubiquitin protein ligase homolog): involved in, IEA; ISS
- HACE1 (HECT domain and ankyrin repeat containing E3 ubiquitin protein ligase 1): involved in, ISS; IBA
- NEDD4L (NEDD4 like E3 ubiquitin protein ligase): involved in, IEA; IBA
- RNF5 (ring finger protein 5): involved in, IEA; IBA
- STUB1 (STIP1 homology and U-box containing protein 1): involved in, IEA; ISS

Genes annotated directly: involved in, IEA (127):
- UBE4B (ubiquitination factor E4B)
- A0A8V0ZG70
- SKP2 (S-phase kinase associated protein 2)
- USP24 (ubiquitin specific peptidase 24)
- USP31 (ubiquitin specific peptidase 31)
- FBXL14 (F-box and leucine rich repeat protein 14)
- HECTD1 (HECT domain E3 ubiquitin protein ligase 1)
- PARK2 (parkin RBR E3 ubiquitin protein ligase)
- CUL1 (cullin 1)
- USP7 (ubiquitin specific peptidase 7)
- BAP1 (BRCA1 associated protein 1)
- WWP2 (WW domain containing E3 ubiquitin protein ligase 2)
- UBE2B (ubiquitin conjugating enzyme E2 B)
- USP4 (ubiquitin specific peptidase 4)
- USP53 (ubiquitin specific peptidase 53)
- CBL (Cbl proto-oncogene)
- LOC107050103 (E3 ubiquitin-protein ligase synoviolin-like)
- USP15 (ubiquitin specific peptidase 15)
- CUL5 (cullin 5)
- USP2 (ubiquitin specific peptidase 2)
- RNF34 (ring finger protein 34)
- FBXW8 (F-box and WD repeat domain containing 8)
- RNF126 (ring finger protein 126)
- ARIH2 (ariadne RBR E3 ubiquitin protein ligase 2)
- GET4 (golgi to ER traffic protein 4)
- KLHL22 (kelch like family member 22)
- TOPORS (TOP1 binding arginine/serine rich protein)
- WDR81 (WD repeat domain 81)
- DDB1 (damage specific DNA binding protein 1)
- USP49 (ubiquitin specific peptidase 49)
- USP25 (ubiquitin specific peptidase 25)
- USP12-like (ubiquitin specific peptidase 12-like)
- FBXO45 (F-box protein 45)
- RNF168 (ring finger protein 168)
- USP48 (ubiquitin specific peptidase 48)
- SMURF1 (SMAD specific E3 ubiquitin protein ligase 1)
- TRIP12 (thyroid hormone receptor interactor 12)
- RNF20 (ring finger protein 20)
- PSMA5 (proteasome subunit alpha 5)
- TMEM129 (transmembrane protein 129)
- USP3 (ubiquitin specific peptidase 3)
- USP41 (ubiquitin specific peptidase 41)
- RNF11 (ring finger protein 11)
- TTC3 (tetratricopeptide repeat domain 3)
- USP10 (ubiquitin specific peptidase 10)
- USP46 (ubiquitin specific peptidase 46)
- USP45 (ubiquitin specific peptidase 45)
- ARRDC1 (arrestin domain containing 1)
- UCHL5 (ubiquitin C-terminal hydrolase L5)
- USP6 (ubiquitin specific peptidase 6)
- CYLD (CYLD lysine 63 deubiquitinase)
- USP28 (ubiquitin specific peptidase 28)
- CACUL1 (CDK2 associated cullin domain 1)
- UHRF1 (ubiquitin like with PHD and ring finger domains 1)
- AREL1 (apoptosis resistant E3 ubiquitin protein ligase 1)
- SKP1 (S-phase kinase-associated protein 1)
- RFWD2 (ring finger and WD repeat domain 2)
- ATE1 (arginyltransferase 1)
- USP47 (ubiquitin specific peptidase 47)
- USP37 (ubiquitin specific peptidase 37)
- MIB1 (mindbomb E3 ubiquitin protein ligase 1)
- NPLOC4 (NPL4 homolog, ubiquitin recognition factor)
- SMURF2 (SMAD specific E3 ubiquitin protein ligase 2)
- TRIM32 (tripartite motif containing 32)
- TRPC4AP (transient receptor potential cation channel subfamily C member 4 associated protein)
- CUL2 (cullin 2)
- MKRN2 (makorin ring finger protein 2)
- KLHL15 (kelch like protein 15)
- USP19 (ubiquitin specific peptidase 19)
- CUL3 (cullin 3)
- UCHL3 (ubiquitin C-terminal hydrolase L3)
- USP42 (ubiquitin specific peptidase 42)
- USP22 (ubiquitin specific peptidase 22)
- USP40 (ubiquitin specific peptidase 40)
- LOC107051449 (beta-arrestin-1)
- USP9 (ubiquitin specific peptidase 9)
- UBR4 (ubiquitin protein ligase E3 component n-recognin 4)
- USPL1 (ubiquitin specific peptidase like 1)
- USP44 (ubiquitin specific peptidase 44)
- USP30 (ubiquitin specific peptidase 30)
- USP8 (ubiquitin specific peptidase 8)
- DTX3L (deltex E3 ubiquitin ligase 3L)
- USP12 (ubiquitin specific peptidase 12)
- ITCH (itchy E3 ubiquitin protein ligase)
- USP34 (ubiquitin specific peptidase 34)
- A0A8V1ALD4
- USP35 (ubiquitin specific peptidase 35)
- A0A8V0XZ67
- SPSB1 (splA/ryanodine receptor domain and SOCS box containing 1)
- TCEB1 (transcription elongation factor B subunit 1)
- USP33 (ubiquitin specific peptidase 33)
- PSMA1 (proteasome subunit alpha 1)
- WWP1 (WW domain containing E3 ubiquitin protein ligase 1)
- SPSB3 (splA/ryanodine receptor domain and SOCS box containing 3)
- UBR3 (ubiquitin protein ligase E3 component n-recognin 3 (putative))
- USP38 (ubiquitin specific peptidase 38)
- KLHL3 (kelch like family member 3)
- SIAH1 (siah E3 ubiquitin protein ligase 1)
- SIAH3 (siah E3 ubiquitin protein ligase family member 3)
- RFFL (ring finger and FYVE like domain containing E3 ubiquitin protein ligase)
- UCHL1 (ubiquitin C-terminal hydrolase L1)
- UBE2J2 (ubiquitin conjugating enzyme E2 J2)
- USP54 (ubiquitin specific peptidase 54)
- USP43 (ubiquitin specific peptidase 43)
- TRIM25 (tripartite motif containing 25)
- LOC420294 (cylindromatosis-like)
- UBE3A (ubiquitin protein ligase E3A)
- USP1 (ubiquitin specific peptidase 1)
- WDR77 (WD repeat domain 77)
- CUL4A (cullin 4A)
- MIB2 (mindbomb E3 ubiquitin protein ligase 2)
- NUB1 (negative regulator of ubiquitin like proteins 1)
- SIAH2 (siah E3 ubiquitin protein ligase 2)
- USP16 (ubiquitin specific peptidase 16)
- HERC2 (HECT and RLD domain containing E3 ubiquitin protein ligase 2)
- SPSB4 (splA/ryanodine receptor domain and SOCS box containing 4)
- CUL4B (cullin 4B)
- PSMA7 (proteasome subunit alpha 7)
- FBXO7 (F-box protein 7)
- USP5 (ubiquitin specific peptidase 5)
- USP20 (ubiquitin specific peptidase 20)
- UFD1 (ubiquitin recognition factor in ER associated degradation 1)
- UBE4A (ubiquitination factor E4A)
- PSMA3 (proteasome subunit alpha 3)
- RNF123 (ring finger protein 123)
- USP14 (ubiquitin specific peptidase 14)
- PSMA6 (proteasome subunit alpha 6)

Genes annotated directly: involved in, IBA (45):
- A0A8V0X9S6
- ADRM1 (adhesion regulating molecule 1)
- ANKIB1 (ankyrin repeat and IBR domain containing 1)
- ARIH1 (ariadne RBR E3 ubiquitin protein ligase 1)
- ARK2N (arkadia (RNF111) N-terminal like PKA signaling regulator 2N)
- CDC34 (cell division cycle 34, ubiqiutin conjugating enzyme)
- COPS3 (COP9 signalosome subunit 3)
- CUL9 (cullin 9)
- HECW1 (HECT, C2 and WW domain containing E3 ubiquitin protein ligase 1)
- HECW2 (HECT, C2 and WW domain containing E3 ubiquitin protein ligase 2)
- HERC3 (HECT and RLD domain containing E3 ubiquitin protein ligase 3)
- HERC4 (HECT and RLD domain containing E3 ubiquitin protein ligase 4)
- HERPUD1 (homocysteine inducible ER protein with ubiquitin like domain 1)
- LNX1 (ligand of numb-protein X 1)
- LOC100858742 (chromosome Z open reading frame, human C18orf25 pseudogene)
- LOC421255 (cullin-9-like)
- LOC422513
- PEX11G (peroxisomal biogenesis factor 11 gamma)
- PSMD13 (proteasome 26S subunit, non-ATPase 13)
- PSMD3 (proteasome 26S subunit, non-ATPase 3)
- RC3H1 (ring finger and CCCH-type domains 1)
- RC3H2 (ring finger and CCCH-type domains 2)
- RNF114 (ring finger protein 114)
- RNF144A (ring finger protein 144A)
- RNF151 (ring finger protein 151)
- RNF166 (ring finger protein 166)
- RNF19A (ring finger protein 19A, RBR E3 ubiquitin protein ligase)
- RNF19AL (E3 ubiquitin-protein ligase RNF19A-like)
- RNF213 (ring finger protein 213)
- RNF215 (ring finger protein 215)
- RNF26 (ring finger protein 26)
- RNF41 (ring finger protein 41)
- RNF6 (ring finger protein 6)
- TOLLIP (toll interacting protein)
- UBA7 (ubiquitin-like modifier activating enzyme 7)
- UBE2D2 (ubiquitin conjugating enzyme E2 D2)
- UBE2D3 (ubiquitin conjugating enzyme E2 D3)
- UBE2G2 (ubiquitin conjugating enzyme E2 G2)
- UBE2R2 (ubiquitin conjugating enzyme E2 R2)
- UBE2R2L (ubiquitin conjugating enzyme E2 R2)
- UBE3B (ubiquitin protein ligase E3B)
- UBE3C (ubiquitin protein ligase E3C)
- UBL7 (ubiquitin like 7)
- UBQLN1 (ubiquilin 1)
- UBQLN4 (ubiquilin 4)

Genes annotated directly: involved in, IBA; IEA (20):
AMFR, CHFR, CNOT4, KCTD21, MDM2, MYLIP, NEDD4, NTAN1, PSMD11, RBBP6, RBX1, RCHY1, RLIM, RNF14, RNF146, RNF25, RNF43, RNF8, UBA6, ZNRF3

Further genes annotated to more specific terms (207):
A0A8V0XAP5 A0A8V0Y811 A0A8V0ZH27 AGAP3 AMBRA1 ANAPC1 ANAPC10 ANAPC16 ANAPC2 ANAPC4 ANAPC5 ANAPC7 ANKRD9 APPBP2 ASB1 ASB11 ASB2 ASB7 ASB9 ASCC2 ASCC3 ATXN3 CCNF CDC16 CDC20B
CDC23 CDC26 CDC27 CHMP1B CHMP2A CHMP2B CHMP3 CHMP4C CHMP5 CHMP7 CLOCK CRBN CTNNB1 DCAF1 DCAF12L2 DCAF13 DTX1 DTX2 DTX4 ELOB FAF2 FBXL15 FBXL16 FBXL18 FBXL2
FBXL20 FBXL21 FBXL22 FBXL5 FBXL7 FBXL8 FBXO11 FBXO2 FBXO22 FBXO28 FBXO3 FBXO31 FBXO38 FBXO39 FBXO42 FBXO46 FBXO48 FBXO9 FBXW11 FBXW5 FBXW7 FEM1A FEM1B FEM1C FZR1
GAN GID8 HECTD3 IVNS1ABP KBTBD12 KBTBD2 KBTBD3 KBTBD8 KCMF1 KCTD10 KCTD17 KCTD2 KIF14 KLHDC1 KLHDC10 KLHDC2 KLHDC3 KLHL1 KLHL10 KLHL11 KLHL17 KLHL18 KLHL2 KLHL20 KLHL21
KLHL23 KLHL24 KLHL26 KLHL29 KLHL30 KLHL36 KLHL38 KLHL40 KLHL42 KLHL5 KLHL6 KLHL7 KLHL9 LOC100858626 LOC121106446 LOC419074 LOC428319 LOC431003 LRRC58 LTN1 LZTR1 MAEA MARCHF8 MTA1 NEMF
NFE2L2 NHLRC1 NHLRC3 NSFL1C OTUD7A OTUD7B PCBP2 POLL PSMA2 PSMB2 PSMB3 PSMB4 PSMB5 PSMC1 PSMC5 PSMC6 PSMD1 PSMD14 PSMD4 PSMD6 PSMD7 PSMD8 PSMF1 PTPN23 RAB40B
RAD23A RAD23B RANBP10 RHOBTB3 RIOK3 RMND5A RNF10 RNF122 RNF139 RNF145 RNF7 SH3BGRL SIRT1 SIRT2 SMAD6 SNF8 SOCS2 SOCS7 SPATA5L1 SPOP SPOPL STAM TBX21 TNFAIP1 TNFAIP3
TRAF7 TRIM2 TRIM28 TRIM3 TRIM36 TRIM45 TRIM71 TRIP4 UBAP1 UBAP1L UBE2G1 UBE3D UBR1 UBR2 UBR5 UBXN11 UBXN2A UBXN2B UBXN7 VCP VPS36 VPS37A VPS37B VPS37C VPS37D
VPS4A VPS4B WDR26 ZFAND2A ZNRF1 ZNRF2 ZRANB1
